Organism: Dictyostelium discoideum
Source: Gene Ontology annotations
Aspect: biological process
Evidence codes: IBA biological aspect of ancestor; IEA electronic annotation; ISS sequence or structural similarity

Genes annotated directly (7):
- cog1 (oligomeric Golgi complex component): involved in, IEA
- cog5 (oligomeric Golgi complex component): involved in, IEA; IBA
- cog6 (oligomeric Golgi complex component): involved in, IEA
- copE (coatomer protein complex epsilon subunit): involved in, ISS
- copZ1 (clathrin adaptor complex, small chain family protein): involved in, ISS; IBA
- DDB_G0293086 (hypothetical protein): involved in, ISS; IBA
- scdA (C-terminal CASP domain-containing protein): involved in, IEA

Genes annotated directly: involved in, IBA (11):
- cog2 (oligomeric Golgi complex component)
- copB (adaptin N-terminal domain-containing protein)
- DDB_G0274803 (hypothetical protein)
- DDB_G0293712 (longin domain-containing protein)
- nsfA (N-ethylmaleimide-sensitive fusion protein)
- rab6 (Rab GTPase)
- trappc10-1 (trafficking protein particle complex subunit 10)
- trappc10-2 (trafficking protein particle complex subunit 10)
- trappc3 (trafficking protein particle complex subunit 3)
- tstD
- ykt6 (longin domain-containing protein)

Further genes annotated to more specific terms (6):
DDB_G0293128 cog4 cog3 DDB_G0293106 DDB_G0271388 DDB_G0283831

GO term: intra-Golgi vesicle-mediated transport
The directed movement of substances within the Golgi, mediated by small transport vesicles. These either fuse with the cis-Golgi or with each other to form the membrane stacks known as the cis-Golgi reticulum (network).
Identifier: GO:0006891
Synonyms: intra-Golgi transport
Parent terms: is a Golgi vesicle transport
Child terms with annotated genes: retrograde transport, vesicle recycling within Golgi (6); inter-Golgi cisterna vesicle-mediated transport (1)
